Organism: Mus musculus
Source: MSigDB 2026.2.Mm, Mammalian Phenotype Ontology

Members (8):
- Enpp2 (ectonucleotide pyrophosphatase/phosphodiesterase 2)
- Gtf2i (general transcription factor II I)
- Gtf2ird1 (general transcription factor II I repeat domain-containing 1)
- Hgs (HGF-regulated tyrosine kinase substrate)
- Itga4 (integrin alpha 4)
- Lhx1 (LIM homeobox protein 1)
- Tjp1 (tight junction protein 1)
- Vcam1 (vascular cell adhesion molecule 1)

Set: MP_DILATED_ALLANTOIS
an expansion in the volume of the fetal membrane which contributes to the formation of the umbilical cord and placental blood vessels, as by stretching or distention
Exact source: MP:0004557
